FACT complex
Nakaseomyces glabratus CBS 138, Gene Ontology annotations

A histone chaperone complex that facilitates nucleosome disassembly and reassembly upon DNA or RNA polymerase passage.

Identifier: GO:0035101
Synonyms: Facilitates chromatin transcription complex
Parent terms: is a transcription elongation factor complex; part of chromatin
Aspect: cellular component
Evidence codes: IEA electronic annotation

Genes annotated directly (1):
- CAGL0C03047g: part of, IEA
